# negative regulation of peptidyl-threonine phosphorylation

Organism: Rattus norvegicus
Source: Gene Ontology annotations
Aspect: biological process
Evidence codes: ISS sequence or structural similarity

Any process that decreases the frequency, rate or extent of peptidyl-threonine phosphorylation. Peptidyl-threonine phosphorylation is the phosphorylation of peptidyl-threonine to form peptidyl-O-phospho-L-threonine.

Genes annotated directly (3):
- Cadm4 (cell adhesion molecule 4): involved in, ISS
- Pard3 (par-3 family cell polarity regulator): involved in, ISS
- Sirt2 (sirtuin 2): involved in, ISS

Identifier: GO:0010801
Parent terms: is a negative regulation of protein phosphorylation; is a regulation of peptidyl-threonine phosphorylation
Regulates: negatively regulates peptidyl-threonine phosphorylation
